Persistant truncus arteriosus
Homo sapiens, Enrichr library DisGeNET

Set type: genes associated with a disease
Resource: https://www.disgenet.org

Genes (22):
- ARVCF (ARVCF delta catenin family member)
- BCR (BCR activator of RhoGEF and GTPase)
- CFC1 (cryptic, EGF-CFC family member 1)
- COMT (catechol-O-methyltransferase)
- CRKL (CRK like proto-oncogene, adaptor protein)
- DLL4 (delta like canonical Notch ligand 4)
- GATA6 (GATA binding protein 6)
- GDF1 (growth differentiation factor 1)
- GJA5 (gap junction protein alpha 5)
- GJA8 (gap junction protein alpha 8)
- GP1BB (glycoprotein Ib platelet subunit beta)
- HIRA (histone cell cycle regulator)
- JMJD1C (jumonji domain containing 1C)
- MAPK1 (mitogen-activated protein kinase 1)
- NEK8 (NIMA related kinase 8)
- NKX2-5 (NK2 homeobox 5)
- NKX2-6 (NK2 homeobox 6)
- RREB1 (ras responsive element binding protein 1)
- SEC24C (SEC24 homolog C, COPII component)
- TBX1 (T-box transcription factor 1)
- TMEM260 (transmembrane protein 260)
- UFD1 (ubiquitin recognition factor in ER associated degradation 1)
